Organism: Rattus norvegicus
Source: Gene Ontology annotations
Aspect: biological process
Evidence codes: ISS sequence or structural similarity

Genes annotated directly (1):
- Esr1 (estrogen receptor 1): involved in, ISS

GO term: positive regulation of nitric-oxide synthase activity
Any process that activates or increases the activity of the enzyme nitric-oxide synthase.
Identifier: GO:0051000
Synonyms: nitric-oxide synthase activator; NOS activator; positive regulation of NOS activity; up regulation of nitric-oxide synthase activity; up-regulation of nitric-oxide synthase activity; upregulation of nitric-oxide synthase activity
Parent terms: is a regulation of nitric-oxide synthase activity; is a positive regulation of oxidoreductase activity
